Organism: Gallus gallus
Source: Gene Ontology annotations
Aspect: cellular component
Evidence codes: IEA electronic annotation

Genes annotated directly (1):
- DNAH9 (dynein axonemal heavy chain 9): located in, IEA

GO term: distal portion of axoneme
The portion of the axoneme that is close to the tip of the cilium.
Identifier: GO:0120135
Synonyms: distal part of axoneme
Parent terms: is a cellular anatomical structure; part of axoneme
